Organism: Homo sapiens
Source: Harmonizome dataset TISSUES Text-mining Tissue Protein Expression Evidence Scores
Set type: tissue
Association: protein-tissue associations from automated text-mining of biomedical literature
Measurement: association by text-mining

Genes (53):
ELAPOR2, ELAPOR1, NCLN, SLC2A10, PCDH18, ASTL, PAX3, SSR2, AGAP2, FOXE3, TEAD1, RANBP1, RAB40AL, SCIN, MXD4, TSPAN1, COPA, MAX, KLF4, SHOX, ZIC1, EVL, NCSTN, AGR2, XBP1,
SIL1, RAPGEF3, ALDH1A2, GJB6, CXCL14, KLF1, BMP1, ACVR1B, FOXP1, HGS, NOG, RHAG, LRPAP1, CHRD, TEF, MSX1, NOTCH2NLA, NOTCH2, CD63, RUNX1, CALR, WNT3A, CSN1S1, TGFB1, MYC,
SOX9, PYY, ADCYAP1

Gene list: hatching gland
A transversely oriented set of cells located deep to the enveloping layer on the pericardial membrane, especially prominent during pharyngula period because of the brightly refractile cytoplasmic granules (containing hatching enzymes) of the principal cells of the gland; The fish hatching gland is a unicellular holocrine gland. Although it has recently been found that the precursors or immature forms of the gland cells considerably migrate in the embryonic body during development (see later), the final location of the hatching gland cells in fish is generally restricted to anterior and/or dorsal regions of a well-grown prehatching embryo. In medaka, the final location is somewhat unique: The giant gland cells are mostly localized in the inner surface of the buccal (or pharyngeal) cavity. (BRENDA Tissue and Enzyme Source Ontology, BTO_0000558)
